Organism: Homo sapiens
Source: miEAA, miRPathDB GO Biological process mature

microRNAs (8):
hsa-miR-221-3p hsa-miR-494-3p hsa-miR-17-5p hsa-miR-17-3p hsa-miR-181b-5p hsa-miR-222-3p hsa-miR-21-5p hsa-miR-103a-3p

microRNA set: positive regulation of TRAIL-activated apoptotic signaling pathway
